Organism: Homo sapiens
Source: ChEA3 tissue library, ovary
Content: genes co-expressed with the factor in samples of this tissue

Co-expressed genes (300):
ELL, SLITRK2, ACHE, TMC6, PEX16, DNM1P47, RAMP3, LMNTD2, MSANTD1, TAC4, SLC9A3P1, SAPCD2P3, TGM7, B4GALT7, POM121L1P, MOS, GAPDHP76, SPHAR, FBRSL1, DMRTC2, NR2E1, SBNO2, NONOP2, ALG1L3P, RAB24,
AP2A1, CTD-2533K21.3, LIN28AP1, SH2B2, NXT1P1, RP11-99E15.3, PGAM5P1, NKX2-2, RP11-206P5.2, SOX14, SF1, RP11-735A19.2, RCSD1, RFPL2, TNFRSF1A, OXCT2P1, PCMTD1P2, MTND3P4, PGS1, BMF, RP3-393P12.1, ESRRA, ZNF317P1, SPATA6, GRK2,
PRAMEF12, LPAR2, PDLIM2, CPAMD8, JUND, ABTB1, PRMT2IP, CYTH4, AC098831.4, OGFR, AC027682.1, ACTR1B, DNAJC5, PYCARD, HSPA7, TMEM127, CFP, SH3BP2, UGT1A7, IQSEC1, SCAF1, TPI1P1, BCL3, SAA3P, GBP5,
PCMTD1P1, CDK5, SH2B1, PIP5K1C, FOXN3P1, RP11-753B7.2, PRAM1, SYS1-DBNDD2, RP11-560G2.2, ARHGEF10L, TOM1, SMIM29, PLPP2, CEBPD, KDM2A, HAGH, FOXJ3, CACFD1, RP11-307N16.6, PARP3, ADGRE5, SPNS1, NAV1, BTF3P10, SLC16A13,
RP1-37E16.12, MRPL53, STAB1, AC096582.9, NMRK1, IGHMBP2, TMC5, DHFR2, GMIP, MOB3C, METTL13, FOXN3, FCAR, NBEAL2, NPBWR1, DOK3, TLR6, FBRS, AURKB, DENND3, RP11-278L15.6, UNC5A, PCNX3, CD52, MOB3A,
KATNIP, CLIP1, ACP5, RP11-190G13.4, RP11-342M1.7, STXBP2, TOX3, KDM4B, HK3, SELENOO, LEMD2, RBM47, BSCL2, DGKA, SKA1, CD72, LRFN5, SLC43A2, PLEKHM1, DCP1B, RELT, FMNL1, JOSD2, CAMTA2, ARHGAP4,
SPRN, SYTL1, RP1-283E3.4, NPEPL1, ACAP1, RP11-872D17.8, DYSF, TIMM29, RP11-364B6.2, SART1, ABLIM2, NCF4, WDR13, SMARCB1, CTD-2192J16.24, UNK, CTD-2574D22.6, CYBC1, ITGAM, ZNF710, LRP5, MPEG1, ITGB2, CD93, ALOX5,
CSF2RB, MYO1F, EEF1A1P9, PSMG3, FAM20C, RTP2, SLC35C1, IRF5, PILRA, RP11-1012A1.7, RP11-290H9.2, DLL1, MEFV, SEMA4A, MN1, WAS, ATG16L2, ITGAX, HOXD12, ZMYND15, ANAPC2, PHC2, XDH, CASP9, FRAT1,
SH2D3C, HCK, PIGL, PHOSPHO1, ACTG2, ADORA2A, FURIN, SPSB2, RP11-401E5.2, TYMP, VAV1, RP11-100G15.12, RP11-384K6.6, PAICSP5, MARCHF2, MRPL57, ADRB3, DEF8, RPL10P5, FGR, NADK, IKBKG, SDF2L1, SNED1, MANSC1,
ERP29P1, FTH1P2, LRRC25, RGL4, ARVCF, CTB-50L17.14, RP11-603B24.2, HPS1, SHANK3, NOD2, RNPEPL1, GLRA2, RRP9, MGMT, CTC-281F24.3, PTAFR, RASSF1, PGAP6, PLOD3, RAB35, NCKAP1L, RP5-1057J7.1, OR1D3P, RP5-875H3.2, TMEM132C,
STK11, THAP12P9, RAD9A, RP11-439L8.2, ITPR3, PRMT6, SNAPC4, GAK, OR8B8, ZNF675, PTDSS2, TMCO6, JAG2, ADAM8, NHERF2, CSNK1A1L, TPCN2, AC097533.1, PARP10, CDK11A, MAPK10, PEX14, PRICKLE3, ABCA2, HSPB1,
RP11-546B8.6, SPOPL, LRG1, APOA4, TSSC4, DTX2P1, CTD-3148I10.9, CICP19, RXRA, MSRB1, RPS16P5, SAPCD2P2, PIK3AP1, NFKB2, YPEL3, WASH6P, F8A2, DTX2, MOCS3, SIPA1, RP11-46P12.1, TLR1, ZNF75A, RALGDS, PACS2

Transcription factor: CEBPB (CCAAT enhancer binding protein beta)
